# Stomach_Dicken06_10genes

Organism: Homo sapiens
Source: GeneSigDB
Tissue: Stomach
Study organism: Human
Platform: Operon/CapitalBio Corporation 21329
Source paper: PMID 16371738, Table41

TABLE 4. Lymphovascular Invasion Gene-Expression Profile and Gene Function Differential gene-expression profile of patients with primary gastric adenocarcinoma. The listed genes are those with the greatest differential expression relative to the pooled sample from 17 individuals. The genes are listed in rank order. Approximately 2000 genes were included on the microarray platform  with 938 genes included in the final analysis. *Overexpression. **Underexpression.

Genes (8):
JUP MRPS34 OPHN1 PGA5 PPP1R1C RPN2 YWHAB ZNF300
